Compounds and their targets, Probes & Drugs
Organism: Homo sapiens
Each line gives the genes, then the name.

ZAP70 (biochemical pActivity 6.32) -> US8546370, 102
ZAP70 (biochemical pActivity 6.38); SYK (biochemical pActivity 7.18); SRC (biochemical pActivity 5.97) -> PD129840
ZAP70 (biochemical pActivity 7.24) -> US8546370, 11
ZAP70 (biochemical pActivity 7.84); SYK (biochemical pActivity 5.93) -> RDN2150 (TFA)
ZAP70 (biochemical pActivity 9.0) -> US8546370, 17
ZAP70 (cellular pActivity 6.14); SYK (cellular pActivity 7.52) -> PD085309
ZAP70 (cellular pActivity 6.32); SYK (cellular pActivity 8.22) -> PD083306
ZAP70 (cellular pActivity 6.64); SYK (cellular pActivity 8.22) -> PD083017
ZAP70 (covalent) -> PD224435
ZAP70 (covalent) -> PD224436
ZAP70 (covalent) -> PD224437
ZAP70 (covalent) -> PD224441
ZAP70 (covalent) -> PD224442
ZAP70 (covalent) -> PD224443
ZAP70 (covalent) -> PD224444
ZAP70 (covalent) -> PD224447
ZAP70 (covalent) -> PD224448
ZAP70 (covalent) -> PD224449
ZAP70 (covalent) -> PD224450
ZAP70 (covalent) -> PD224451
ZAP70 (covalent) -> PD224452
ZAP70 (covalent) -> PD224456
ZAP70 (covalent) -> PD224457
ZAP70 (covalent) -> PD224458
ZAP70 (covalent) -> PD224461
ZAP70 (covalent) -> PD224462
ZAP70 (covalent) -> PD224463
ZAP70 (covalent; biochemical pActivity 5.81) -> PD224438
ZAP70 (inhibitor; covalent) -> PD193217
ZAP70 (inhibitor; covalent) -> PD193267
ZBTB7A (binding agent; biochemical pActivity 14.0); WIZ (binding agent; biochemical pActivity 14.0) -> BMS-986470
ZC3H14 (binding agent); PPARG (modulator); KCNA3 (antagonist) -> CLOFAZIMINE
ZDHHC20 (biochemical pActivity 5.87; cellular pActivity 5.87); ZDHHC2 (cellular pActivity 6.23) -> Cyano-myracrylamide
ZDHHC3 (binding agent; biochemical pActivity 6.41) -> BENZOSCEPTRIN C
ZIPA (biochemical pActivity 4.08) -> PD006924
ZIPA (biochemical pActivity 4.92); PIK3C3 (biochemical pActivity 4.92) -> PD006646
ZMCDPK1 (biochemical pActivity 4.51); PRKCB (biochemical pActivity 5.92) -> AdoC(Dpr)2AlaArg6
ZMCDPK1 (biochemical pActivity 4.72); PRKCB (biochemical pActivity 5.82) -> AdoC(GABA)Arg6
ZMCDPK1 (biochemical pActivity 4.8); PRKCB (biochemical pActivity 5.55) -> AdoC(beta-Ala)2AlaArg6
ZMCDPK1 (biochemical pActivity 5.5); PRKCB (biochemical pActivity 6.85) -> AdoC(Aoc)Arg6
